Virus-Host PPI P-HIPSTer 2020
Organism: Homo sapiens
Source: Enrichr
Each entry lists human proteins that interact, or are predicted to interact, with a virus or viral protein.

YWHAG, YWHAE, YWHAB, YWHAQ, SFN, YWHAZ, YWHAH (Horsepox virus HSPV059)
YWHAG, YWHAE, YWHAB, BAG3, STAT3, GRB2, YWHAZ (Horsepox virus HSPV025)
YWHAG, YWHAE, YWHAB, YWHAQ, SFN, YWHAZ, YWHAH (Horsepox virus HSPV051 (Hypothetical protein))
SRC, STAT1, STAT3, BRCA1, IL18, GRB2 (Horsepox virus HSPV019 (Orthopoxvirus interleukin 18 binding protein))
APP, SRC, VARS1, STAT1, BAG3, STAT3, ARHGEF4, GRB2 (Human coronavirus HKU1 nsp10 (gene: orf1ab))
NDUFA9, PAICS, SRC, STAT1, BAG3, STAT3, ATM, GRB2 (Horsepox virus HSPV039 (Serine aminopeptidase, S33))
SRC, STAT1, BAG3, PDCD11, STAT3, GRB2 (Horsepox virus HSPV037 (interferon resistance protein; Provisional))
YWHAG, YWHAE, YWHAB, YWHAQ, SFN, YWHAZ, YWHAH (Horsepox virus HSPV129 (A9 protein conserved region))
SRC, STAT1, STAT3, ATM, GRB2 (Horsepox virus HSPV007)
DTYMK, BAG3, STAT3, CMPK2, YWHAZ (Horsepox virus HSPV170 (thymidylate kinase))
YWHAG, YWHAE, YWHAB, YWHAQ, SFN, YWHAZ, YWHAH (Horsepox virus HSPV092 (DNA-binding virion core protein; Provisional))
SRC, DDX3X, STAT1, STAT3, EP300, GRB2 (Horsepox virus HSPV040)
VCP, YWHAE, CTNNB1, YWHAQ, GRB2, YWHAZ (Horsepox virus HSPV111)
YWHAG, RB1, YWHAE, YWHAB, YWHAQ, SFN, YWHAZ, YWHAH (Horsepox virus HSPV107 (mRNA capping enzyme))
YWHAG, YWHAE, YWHAB, YWHAQ, SFN, YWHAZ, YWHAH (Human Respiratory syncytial virus 9320 G)
YWHAG, YWHAE, YWHAB, YWHAQ, GRB2, YWHAZ, YWHAH (Human Respiratory syncytial virus 9320 M)
YWHAG, YWHAE, YWHAB, YWHAQ, SFN, YWHAZ, YWHAH (Human T-cell lymphotropic virus type 2b rex)
APP, NPM1, SRC, STAT1, STAT3, BRCA1, GRB2, ESR1 (Human T-lymphotropic virus 2 p24-gag protein [2])
YWHAG, YWHAE, YWHAB, YWHAQ, SFN, YWHAZ, YWHAH (Human T-lymphotropic virus 3 transactivator (gene: tax))
RB1, RBL1, RBL2, PTK2B, PTK2 (Human T-lymphotropic virus 4 tax protein (gene: tax))
YWHAG, YWHAE, YWHAB, YWHAQ, SFN, YWHAZ, YWHAH (Human T-lymphotropic virus 4 rex protein (gene: rex))
YWHAG, YWHAE, YWHAB, YWHAQ, SFN, YWHAZ, YWHAH (Human adenovirus 1 V)
YWHAG, YWHAE, YWHAB, YWHAQ, SFN, YWHAZ, YWHAH (Human adenovirus 1 100K)
YWHAG, YWHAE, YWHAB, YWHAQ, SFN, YWHAZ, YWHAH (Human adenovirus 11+34 protein V precursor (gene: L2))
RB1, RBL1, RBL2, ROCK1, FGG (Human adenovirus 11+34 hexon protein (gene: L3))
APP, YWHAE, SUMO2, CTNNB1, CDK2, ELAVL1 (Human adenovirus 11+34 DNA polymerase (gene: E2B))
SRC, YWHAE, CTNNB1, GRB2, EGFR (Human adenovirus 11a E2B DNA polymerase)
YWHAG, YWHAE, YWHAB, YWHAQ, SFN, YWHAZ, YWHAH (Human adenovirus 11a L2 minor core protein)
RB1, RBL1, RBL2, ROCK1, FGG (Human adenovirus 11a L3 hexon protein)
YWHAG, YWHAE, YWHAB, YWHAQ, SFN, YWHAZ, YWHAH (Human adenovirus 12 E3B 14.7 KD protein)
YWHAG, YWHAE, YWHAB, YWHAQ, SFN, YWHAZ, YWHAH (Human adenovirus 12 DNA terminal protein)
YWHAG, YWHAE, YWHAB, YWHAQ, SFN, YWHAZ, YWHAH (Human adenovirus 12 E1B protein, small T-antigen)
YWHAG, YWHAE, YWHAB, YWHAQ, SFN, YWHAZ, YWHAH (Human adenovirus 12 minor core protein)
RB1, RBL1, RBL2, ROCK1, FGG (Human adenovirus 12 hexon protein (Late protein 2))
YWHAG, YWHAE, YWHAB, YWHAQ, SFN, YWHAZ, YWHAH (Human adenovirus 14 protein V precursor (gene: L2))
RB1, RBL1, RBL2, ROCK1, FGG (Human adenovirus 14 hexon protein (gene: L3))
NME7, UBC, SUMO2, NME8, CDK2, NME6 (Human adenovirus 16 DNA polymerase (gene: E2B))
YWHAG, YWHAE, YWHAB, YWHAQ, SFN, YWHAZ, YWHAH (Human adenovirus 16 protein VII precursor (gene: L2))
YWHAG, YWHAE, YWHAB, YWHAQ, SFN, YWHAZ, YWHAH (Human adenovirus 16 minor core protein (gene: L2))
RB1, RBL1, RBL2, ROCK1, FGG (Human adenovirus 16 hexon (gene: L3))
